maintenance of protein location in nucleus
Homo sapiens, Harmonizome dataset GO Biological Process Annotations 2015

Any process in which a protein is maintained in the nucleus and prevented from moving elsewhere. These include sequestration within the nucleus, protein stabilization to prevent transport elsewhere and the active retrieval of proteins that escape the nucleus. (Gene Ontology, GO_0051457)

Link: http://amigo.geneontology.org/amigo/term/GO:0051457
Set type: biological process

Genes (14):
SUPT7L, SUN1, ARL2, BCL3, BBS4, TOPORS, ARL2BP, PML, SYNE1, NR5A1, MORC3, TAF3, TAF8, SUN2
